MTRES1 (Homo sapiens): relations recorded in MSigDB transcription factor motif sets

MTRES1 has its expression controlled by ESRRA; SF1.